Organism: Homo sapiens
Source: miEAA, HMDD precursor

microRNAs (28):
hsa-mir-150, hsa-mir-21, hsa-mir-19a, hsa-mir-26b, hsa-mir-374a, hsa-mir-32, hsa-mir-214, hsa-mir-211, hsa-mir-1281, hsa-mir-106b, hsa-mir-200a, hsa-mir-130a, hsa-mir-210, hsa-mir-181a-2, hsa-mir-142, hsa-mir-20a, hsa-let-7a-5p, hsa-mir-423, hsa-mir-15b, hsa-mir-126, hsa-mir-17, hsa-mir-223, hsa-mir-146a, hsa-mir-204, hsa-mir-1825,
hsa-mir-143, hsa-mir-29c, hsa-mir-107

microRNA set: Chronic Kidney Disease
